Organism: Homo sapiens
Source: Probes & Drugs

Targets (41):
- ABL1 (ABL proto-oncogene 1, non-receptor tyrosine kinase): biochemical pActivity 6.49
- ALDH1A1 (aldehyde dehydrogenase 1 family member A1): biochemical pActivity 4.4
- ALDOA (aldolase, fructose-bisphosphate A): biochemical pActivity 5.35
- AMPC: biochemical pActivity 4.65
- APC (APC regulator of Wnt signaling pathway): biochemical pActivity 4.18
- ATM (ATM serine/threonine kinase): biochemical pActivity 6.05
- BLM (BLM RecQ like helicase): biochemical pActivity 5.95
- CASP1 (caspase 1): biochemical pActivity 5.55
- CASP7 (caspase 7): biochemical pActivity 5.4
- CDH1 (cadherin 1): biochemical pActivity 4.8
- CTNNB1 (catenin beta 1): biochemical pActivity 5.24
- DNAB: biochemical pActivity 7.16
- DUSP3 (dual specificity phosphatase 3): biochemical pActivity 5.87
- DUSP6 (dual specificity phosphatase 6): biochemical pActivity 5.63
- FBXO3 (F-box protein 3): biochemical pActivity 5.5
- FFP: biochemical pActivity 4.2
- GALK1 (galactokinase 1): biochemical pActivity 5.97
- HSP90AA1 (heat shock protein 90 alpha family class A member 1): biochemical pActivity 6.62
- HSP90AB1 (heat shock protein 90 alpha family class B member 1): biochemical pActivity 6.62
- HTT (huntingtin): biochemical pActivity 5.3
- ISPE: biochemical pActivity 5.92
- KDM4A (lysine demethylase 4A): biochemical pActivity 5.6
- KDM4C (lysine demethylase 4C): biochemical pActivity 6.27
- KDM4E (lysine demethylase 4E): biochemical pActivity 5.4
- KMT2A (lysine methyltransferase 2A): biochemical pActivity 5.0
- LEF: biochemical pActivity 5.9
- LMNA (lamin A/C): biochemical pActivity 5.3
- MAPT (microtubule associated protein tau): biochemical pActivity 4.95
- NPSR1 (neuropeptide S receptor 1): biochemical pActivity 6.0
- POLB (DNA polymerase beta): biochemical pActivity 4.05
- PTPN22 (protein tyrosine phosphatase non-receptor type 22): biochemical pActivity 5.87
- RECQL (RecQ like helicase): biochemical pActivity 5.3
- RIN1 (Ras and Rab interactor 1): biochemical pActivity 6.49
- RORC (RAR related orphan receptor C): biochemical pActivity 6.28
- SIRT1 (sirtuin 1): biochemical pActivity 6.06
- SIRT2 (sirtuin 2): biochemical pActivity 4.84
- TCF4 (transcription factor 4): biochemical pActivity 6.1
- TCF7L2 (transcription factor 7 like 2): biochemical pActivity 5.34
- THRB (thyroid hormone receptor beta): biochemical pActivity 7.0
- TP53 (tumor protein p53): biochemical pActivity 5.7
- TSHR (thyroid stimulating hormone receptor): biochemical pActivity 4.6

Compound: Toxoflavin
